Organism: Mus musculus
Source: Gene Ontology annotations
Aspect: biological process
Evidence codes: IBA biological aspect of ancestor

Genes annotated directly (1):
- Tdrd12 (tudor domain containing 12): involved in, IBA

Further genes annotated to more specific terms (5):
- Ing2 (inhibitor of growth family, member 2)
- Zbtb16 (zinc finger and BTB domain containing 16)
- Stra8 (stimulated by retinoic acid gene 8)
- Cntrl (centriolin)
- Etv5 (ets variant 5)

GO term: germ-line stem cell division
The self-renewing division of a germline stem cell to produce a daughter stem cell and a daughter germ cell, which will divide to form the gametes.
Identifier: GO:0042078
Synonyms: germ-line stem cell renewal
Parent terms: is a stem cell division; part of germ cell development
Child terms with annotated genes: germline stem cell asymmetric division (5)
